microRNA set: KIAA1644
Species: Homo sapiens
Database: miEAA, miRTarBase mature

microRNAs (24):
hsa-miR-6873-5p hsa-miR-26b-5p hsa-miR-1226-3p hsa-miR-7855-5p hsa-miR-6856-5p hsa-miR-6130 hsa-miR-335-5p hsa-miR-6127 hsa-miR-497-3p hsa-miR-4510 hsa-miR-516b-3p hsa-miR-6776-3p hsa-miR-516a-3p hsa-miR-6758-5p hsa-miR-6129 hsa-miR-504-3p hsa-miR-2115-5p hsa-miR-6778-3p hsa-miR-4710 hsa-miR-7162-5p hsa-miR-510-3p hsa-miR-6133 hsa-miR-218-5p hsa-miR-502-5p
